# nucleoside diphosphate phosphatase activity

Organism: Drosophila melanogaster
Source: Gene Ontology annotations
Aspect: molecular function
Evidence codes: IEA electronic annotation

Catalysis of the reaction: a nucleoside diphosphate + H2O = a nucleoside monophosphate + phosphate.

Genes annotated directly (3):
- CG10898 (uncharacterized protein): enables, IEA
- CG5276 (uncharacterized protein): enables, IEA
- NTPase (NTPase): enables, IEA

Further genes annotated to more specific terms (2):
CG12567, CG42249

Identifier: GO:0017110
Synonyms: nucleoside diphosphatase activity; nucleoside-diphosphatase activity
Parent terms: is a pyrophosphatase activity
Child terms with annotated genes: GDP phosphatase activity (2); CDP phosphatase activity (1); ADP phosphatase activity (2); 8-oxo-dGDP phosphatase activity (2); 8-oxo-GDP phosphatase activity (1); UDP phosphatase activity (2); IDP phosphatase activity (1)
